Organism: Homo sapiens
Source: miEAA, miRTarBase mature

microRNAs (16):
hsa-miR-767-3p, hsa-miR-4252, hsa-miR-578, hsa-miR-204-5p, hsa-miR-3124-3p, hsa-miR-6832-3p, hsa-miR-526b-5p, hsa-miR-211-5p, hsa-let-7c-5p, hsa-miR-4287, hsa-miR-3934-3p, hsa-miR-627-3p, hsa-miR-6778-3p, hsa-miR-4685-3p, hsa-miR-21-5p, hsa-miR-421

microRNA set: DNAJC16
